# CEBPE (CCAAT enhancer binding protein epsilon)

Organism: Homo sapiens
Source: ChEA3 tissue library, skin
Content: genes co-expressed with the factor in samples of this tissue

Co-expressed genes (300):
CCL3L1, CTC-479C5.6, CCL3L3, TRBV6-9, ARL14, LELP1, ZMYND15, IRGC, MEIOSIN, GAS2L2, RP11-344A7.1, PHGR1, IGKV1OR2-2, CLDN4, LLNLR-271C9.1, SRD5A3P1, ALPG, FGF19, TRBV7-7, FAM187B2P, CYMP, PLAAT2, RP11-342M1.7, IGFL1P1, ALPP,
RASSF10, CRIP1P3, FBP1, RP11-432M8.8, ATP5MC1P1, RP11-95M15.2, IFNL1, IFNL3, SMOX, IFNL2, RP11-402P6.9, RP11-365P13.6, NEURL3, GPX2, KCNA10, KPNA7, RP3-431A14.4, TRBV6-8, NCF2, TBC1D3P7, UMODL1, CXCL16, UPK3B, WNT9A, ZNF861P,
LRRC74A, IFIT2, IRF7, TEX28, RP11-603B24.6, PRR15, KRTAP13-2, TMCC3, RP11-38O14.6, C1orf116, VWA5B2, HSPA6, IFNB1, APOBEC3A, MMP28, CACNG6, HS3ST2, SRMS, PMAIP1, CD70, AC006262.11, MRPL42P4, PRSS41, OTOP2, SERPINB2,
ARTN, AQP12B, RP11-402P6.15, LCN1P1, OR7E103P, OR10S1, FOXA1, PRR9, RP11-510N19.3, OASL, F2RL1, RP11-402P6.5, CST9L, UGT1A3, VGLL2, ADAMTS15, CLDN7, AC234582.1, TACSTD2, CALR4P, FOSL1, GJB4, TICAM1, RP11-402P6.13, CLTRN,
RP11-514P8.6, RP11-547M24.1, SNCG, PGBDF, DUOX2, CCL4L2, RPS17P11, RNF224, CTSH, PHLDA2, RP11-153F5.2, OR10AC1, RP13-766D20.1, KCTD11, PROKR2, EPPIN-WFDC6, MMP13, RP11-169D4.4, GALNT12, SAMD9, OR6B3, PRSS59P, SLC25A47P1, TSC22D1, ST14,
DNAJB3P, CEACAM18, TJP3, WNT10A, OR4C6, TRIM31, GKN2, TRBV5-7, KDM6B, RP5-1055C14.6, SOX9, CYP1A1, HAS3, TLCD1, CITED4, HS3ST1, EXOC3L4, APOBEC3B, IL1RN, ADIRF, RAB44, IRF6, SOCS1, CXorf49, CXorf49B,
TRBV6-4, EDDM3B, RP4-663N10.2, ISG20, ACE2, PLEKHA7, CTD-2262B20.1, IGLV1-62, AKAP4, TPRA1, RP11-402P6.12, PITPNM1, HNRNPLP1, KRT17, UGT1A5, SLC1A3, GGT2P, IL33R, AQP12A, THEM6, UGT1A6, EPHB3, OR10H1, HCAR2, CRIP1,
OLR1, LL22NC03-30E12.13, OAS3, CYB5R1, RHOV, NPIPB7, FBXO39, SLCO3A1, CFB, ASB2, IL36G, FAM47DP, LSR, FAM187B, TPSP2, RP11-216P16.7, PCDH1, PRMT2IP, RP11-84C10.1, UGT1A4, NFKB2, TRAF4, KCNK1, ASS1, MISP,
SLC4A11, LRRC61, WARS1, RP11-505O17.1, RP11-736N17.11, CIMAP1B, LIPG, PRNP, RASD1, C1orf74, PRKAG3, TNFAIP3, AL450992.6, CRB3, ACHE, CST13P, RP11-20D14.4, AC010184.1, RP1-34B20.4, RP4-663N10.3, GAST, SLC6A2, MYH16, CLCF1, NOXA1,
WFDC2, RSAD2, CYP4F24P, NRARP, TSPAN15, BBLN, RP11-799D4.1, EHD4, FSCN2, SSH3, CLCN1, SLC34A3, LRRC4, RP11-295K3.1, RP11-382A18.3, BMP2, RP11-88I21.1, TMBIM1, SLC15A3, RP11-166N6.1, SYNDIG1, RP1-20N18.4, RP11-810K23.10, MAFK, FTH1P19,
KLHDC7B, DDX28, AVPI1, EPB41L1, SEMA7A, OAS1, ADAM8, TRAV8-1, SMCP, RP11-292I17.1, NHLRC1, BIK, AC087762.1, CCL1, SFN, RAET1L, LPCAT4, TJP2, MYD88, IFIT3, PML, AC013444.1, CNGA4, RELA, DHDH,
KIAA0040, DSG4, STX11, SYN1, CMPK2, CLDN25, ABHD16B, SOX15, IFIH1, FAM120AOS, AMN, LRRC8A, TPRN, GALR2, SLC25A25, CARD11, ST3GAL3, EMP1, GJB3, SLC25A23, SORCS2, PLSCR1, IVL, FGF17, GPRC5C
